primidone
Homo sapiens, DrugCentral

Targets (4):
- GABRA1 (gamma-aminobutyric acid type A receptor subunit alpha1): positive allosteric modulator; mechanism of action; ion channel
- GABRB2 (gamma-aminobutyric acid type A receptor subunit beta2): positive allosteric modulator; mechanism of action; ion channel
- TRPM3 (transient receptor potential cation channel subfamily M member 3): blocker; pIC50 6.2; ion channel
- GABRG2 (gamma-aminobutyric acid type A receptor subunit gamma2): positive allosteric modulator; mechanism of action; ion channel
